Disease: MAJOR AFFECTIVE DISORDER 1
Species: Homo sapiens
Database: DisGeNET, all sources
UMLS: C1852197
Class: Mental or Behavioral Dysfunction

Score 0.1 to 0.3 (25):
COMT, SLC25A4, ARVCF, ATP2A2, CHRNA7, CLCN4, DNMT3A, FLI1, GP1BB, MECP2, POLG, RPS6KA3, RREB1, SMPD1, TBX1, HIRA, UFD1, USP8, SEC24C, POLG2, RRM2B, TWNK, CDH23, FA2H, JMJD1C

Score below 0.1, mostly text-mined (136):
TH DRD3 BDNF MAOA HTR2A SLC6A4 DRD2 DRD4 ERDA1 DAO PLA2G1B S100B TCF4 BRD1 TPH2 DDC DRD1 GABRA5 GRM3 HTR1F HTR2C HTR3A KCNN3 MAFD1 MAFD2
PFKL SLC6A3 YWHAZ HTR3B CLOCK DISC1 GPRC5D GPRC5C DTNBP1 PLB1 DGKH MAFD4 MAFD6 TSNAX-DISC1 ADARB1 ADORA1 ADRB2 GRK3 AGT ANK3 BMAL1 ATP1A3 ATP1B3 CACNA1C CD36
CRH ACE DLX4 DMPK DRD5 EIF4EBP1 ERBB4 EVC F2R FAT1 GABRB3 GAD1 GNAZ UTS2R MCHR1 GRIA3 GSK3B NRG1 HTR6 HTR7 IGF1 IGFBP2 IMPA2 ITGA9 KCNQ2
NCAM1 NOTCH4 P2RX7 PIP4K2A PLA2G2A PLA2G4A SSTR5 VAMP2 VAMP7 TACR1 TNF TPH1 TRPM2 WFS1 NR4A3 SLC14A2 FZD4 PLA2G6 PLA2G10 NR1I2 PER3 HIP1R DCLK1 MAGI1 GPR50
VAMP3 ABCG1 MAGI2 NR1H4 HMGXB4 TOM1 UTS2 VWA8 MLC1 CUX2 SYNE1 LPAR3 PRPF6 DISC2 GPR78 BFAR PBRM1 PACC1 IMPACT LGR6 SLC52A2 NPL MCHR2 SHANK3 CHRFAM7A
MRGPRX3 MRGPRX4 GPR151 PWAR1 OXER1 GPRC6A MRGPRX1 DAOA DAOA-AS1 VN1R17P GPR166P
